# WT1 (WT1 transcription factor)

Organism: Homo sapiens
Source: ChEA3 tissue library, breast
Content: genes co-expressed with the factor in samples of this tissue

Co-expressed genes (300):
OPN5, RP11-529A4.9, RP4-735N21.1, PHB2P1, AC007115.3, RP11-135M8__A.1, MMD2, RP11-448G4.2, PANK2, AC004840.8, OR5AQ1P, PPATP2, VN2R9P, RP11-62L10.1, RP11-166J5.1, RP11-398A8.1, RP4-738P15.4, RP11-333E13.4, SUMO2P4, RP11-863N1.4, GU182353.1, RP11-15D14.1, ZNF646P1, AC006427.2, EIF4EBP2P1,
RP11-313I2.7, RP11-371E8.2, SS18L2P2, LL22NC03-30E12.10, ROBO2P1, RBBP4P3, TMA16P2, AC073387.2, KB-1410C5.1, KBTBD13, TMEM151A, RP11-69I13.1, XXBAC-BCX105G6.11, CTB-60E11.11, RP11-529P9.1, C1QTNF4, RP11-1365D11.1, AC093063.2, CTB-23I7.1, RP3-495O10.1, CEACAM18, OR5BR1P, OR7E43P, RP11-267C16.2, MYT1,
KRT18P12, FAM170B, RP11-68L18.2, IGLV3-4, CTSL3P, RP11-49P4.7, DNM1P38, RPL23AP44, RRM2P4, RP11-63K6.5, HSD3BP3, RP11-317F20.2, CXCL1P1, ATP5MFP3, TMCO2, HMGB3P17, RP11-322L17.1, MOB2, RP11-485C11.1, LL22NC03-30E12.11, CYCSP12, PLA2G4E, AC006994.3, GS1-115M3.4, RP11-358N4.6,
GRIFIN, KRT8P21, MTHFD2P3, MTND5P4, RP11-454K7.2, RPL17P49, RP11-305A4.5, SIRT2, AP000859.4, EIF4EBP2P2, XXBAC-BPG637J10.3, OR3A5P, GRXCR2, NKX2-1, IL36RN, RP11-63E16.1, LLNLF-18A12.1, RP11-451F20.1, NUP58P1, ELF4, MAST3, RP11-831F12.3, RP11-210L7.1, UMODL1, RP11-759A9.2,
OR13C1P, NOS1AP, RPL35AP22, ATE1OSP, RSPH6A, RBISP1, RP11-708L7.7, OR3A4P, BMP8A, RETNLB, RPL7P41, RP11-588D3.1, VWCE, SLC22A6, RP1-95L4.2, DRAXINP1, PPP1R26P2, RP11-397J20.1, CRPP1, TAS2R63P, UBTFL10, RPL18AP2, OR11H12, RP11-279O22.1, RP11-432M8.11,
AKAP4, SPMIP2, CTD-2375G15.1, RP1-169P22.2, GNRH2, RASA4CP, RP11-323C15.1, ERICH6B, RP11-14I17.1, RP11-666A1.4, RP1-276J11.2, RP11-475I24.7, SLC22A16, NXNP1, RPL5P5, CCL27, OSCP1, COMMD4, RP11-44K6.5, CTD-3020H12.3, ST13P20, WBP1LP1, RP11-294C11.9, ZNF519P1, MTCO2P25,
PRAMEF20, PIGCP2, CBLL2, ATP6V0CP2, OR4Q1P, VN1R33P, NRIP2, IL38, HDAC1P1, TAS2R15P, FNTAP2, GLB1L3, TBC1D28, KCNB1, HCG4, SLC6A6P1, SOHLH1, FTH1P24, RP11-359P18.6, RP3-497J21.1, HNRNPA1P18, HSPD1P8, RP11-690C23.4, RP11-169K17.2, NPSR1,
RPL23AP2, RP11-310K10.1, WRAP73, AC138472.4, RBPJL, PRAMEF33, PKD2L1, MTND5P7, RP5-1106E3.1, OR11J2P, TMEM61, CTD-2014B16.1, FXYD4, RPSAP39, NF1P11, RP11-366M4.8, RP11-351E7.2, RPSAP68, FAM180B, SNRPGP20, HSPD1P1, KCNK9, IGHVIII-5-2, OR4N3P, PRR34,
RP11-432M24.4, HMGB1P28, OR8F1P, DNAH10OS, CT45A2, RP11-151G12.2, ETDB, RP1-253B10.2, BSNDP1, ZP1, RP11-706O15.8, AKR1C8, RP11-63A23.2, CLN8, RP11-131M6.1, RP11-220H4.2, ZNF859P, RP11-359P18.7, RP11-609L3.2, LAG3, RP11-448N11.2, SPATA31D5P, CYP4F44P, FBXO24, SLC39A12,
RP11-65B23.5, OTOP2, KRT73, DNAJC19P4, RP11-74K11.1, RP11-395E19.4, NLRP8, CCDC172, RP11-778D9.9, TMIGD3, RP11-403P14.1, RBM28, RP11-350E12.4, BMP6P1, CALCP, ITFG2, MTATP6P30, COX18, MTCYBP5, XXYAC-YM21GA2.1, ST13P19, NDUFB5P1, RP11-290I21.2, RP11-386G11.11, AC008132.14,
ZNF431, B3GAT1, EDDM3DP, AC010492.5, FAM197Y2, RP11-1023L17.2, LETMD1, SLC35F1, PRSS48, FAM197Y6, NUTF2P5, KRT18P17, CT45A8, RP11-54J7.2, MTND2P13, LINS1, TEKTL1, RPL23AP85, PGAM1P6, SV2A, PSD, RP11-344N17.9, GGT4P, RP1-191J18.65, RP11-1109M24.7,
HYCC2, RP11-89K18.1, OR13C4, NRG4, ZGRF1, BSNDP2, VWA5B1, CCDC152, HSP90AB3P, RP1-138B7.4, WDR86, RP11-603B24.1, SIPA1, CTD-2119L1.1, KRT36, AMBN, OR4F7P, FAM156A, HMGN1P17, GUSBP12, RP11-496I2.7, KLC3, RP11-804M7.1, GS1-531I17.2, ZNF877P
